Gene list: Retinitis Punctata Albescens (Disorder)
Species: Homo sapiens
Database: Harmonizome dataset DisGeNET Gene-Disease Associations
Link: https://www.disgenet.org/browser/0/1/0/C1405854
Set type: disease
Association: gene-disease associations curated from genetic association studies
Measurement: genetic association by data aggregation from genome-wide association and other genetic association studies

Genes (10):
- CLRN1 (clarin 1)
- LRAT (lecithin retinol acyltransferase)
- PRPH (peripherin)
- PRPH2 (peripherin 2)
- RDH5 (retinol dehydrogenase 5)
- RHO (rhodopsin)
- RLBP1 (retinaldehyde binding protein 1)
- ROM1 (retinal outer segment membrane protein 1)
- TAT (tyrosine aminotransferase)
- TST (thiosulfate sulfurtransferase)
